Phenotype: absent theca folliculi
Species: Mus musculus
Database: Mouse Genome Informatics, Mammalian Phenotype annotations of single-gene genotypes
Description: absence of the internal, external or both layers of the sheath of stroma surrounding a secondary ovarian follicle
Identifier: MP:0009368
Synonyms: absent thecal layer formation
Parent terms: is a abnormal theca cell layer morphology

Genes whose perturbation gives this phenotype (1):
- Fads2 (fatty acid desaturase 2): Fads2<tm1Wst>/Fads2<tm1Wst> PMID:19172737
